MANEA (Homo sapiens): relations recorded in curated interaction databases

MANEA interacts with ADGRE4P (BioGRID) [PMID 33961781]; AGRN (BioGRID) [PMID 33961781]; AMPH (BioGRID) [PMID 16733250]; ANTXR1 (IntAct/BioGRID) [PMID 26186194, 28514442]; AOC3 (IntAct/BioGRID) [PMID 28514442, 33961781]; ARSF (BioGRID) [PMID 33961781]; ASGR2 (BioGRID) [PMID 26186194]; ATRN (BioGRID) [PMID 33961781]; BSCL2 (BioGRID) [PMID 33961781]; CCDC6 (BioGRID) [PMID 33961781]; CD79B (IntAct/BioGRID) [PMID 28514442, 33961781]; CHRNA4 (BioGRID) [PMID 33961781]; CLU (IntAct/BioGRID) [PMID 28514442, 33961781]; CNDP1 (IntAct/BioGRID) [PMID 26186194, 28514442, 33961781]; CPVL (BioGRID) [PMID 26186194]; CRELD1 (BioGRID) [PMID 33961781]; CSGALNACT2 (IntAct/BioGRID) [PMID 28514442, 33961781]; DDX39A (BioGRID) [PMID 32393512]; DNM2 (BioGRID) [PMID 16696976]; GAL3ST2 (BioGRID) [PMID 33961781]; GGT7 (IntAct/BioGRID) [PMID 28514442, 33961781]; GOLPH3L (BioGRID) [PMID 33961781]; GRIN1 (BioGRID) [PMID 33961781]; HSD11B1 (BioGRID) [PMID 26186194]; HSPA13 (BioGRID) [PMID 33961781].
MANEA interacts with ITGB7 (BioGRID) [PMID 33961781]; LAMA1 (BioGRID) [PMID 33961781]; LAMA4 (BioGRID) [PMID 33961781]; LAMA5 (BioGRID) [PMID 33961781]; LAMB1 (BioGRID) [PMID 33961781]; LAMB2 (BioGRID) [PMID 33961781]; LAMC1 (BioGRID) [PMID 33961781]; LRP3 (BioGRID) [PMID 33961781]; MAN2B1 (BioGRID) [PMID 33961781]; MAN2B2 (BioGRID) [PMID 33961781]; MME (IntAct/BioGRID) [PMID 28514442]; NID2 (BioGRID) [PMID 33961781]; OLFM1 (IntAct/BioGRID) [PMID 26186194, 28514442, 33961781]; PCM1 (BioGRID) [PMID 33961781]; PCYOX1L (BioGRID) [PMID 33961781]; PLAUR (IntAct/BioGRID) [PMID 26186194, 28514442]; PLD3 (BioGRID) [PMID 35007762]; PLXNC1 (BioGRID) [PMID 33961781]; PSG1 (BioGRID) [PMID 26186194]; PSMD14 (BioGRID) [PMID 30745168]; RET (BioGRID) [PMID 33961781]; SCARA3 (BioGRID) [PMID 33961781]; SCN3B (IntAct/BioGRID) [PMID 28514442, 33961781]; SIAE (BioGRID) [PMID 26186194]; SIDT2 (BioGRID) [PMID 33961781].
MANEA interacts with SLC22A9 (BioGRID) [PMID 33961781]; SLC39A12 (IntAct/BioGRID) [PMID 28514442, 33961781]; SLC39A4 (BioGRID) [PMID 26186194]; TAS1R2 (BioGRID) [PMID 33961781]; TGOLN2 (BioGRID) [PMID 35696571]; TMEM30B (IntAct/BioGRID) [PMID 28514442]; TRDN (IntAct/BioGRID) [PMID 28514442, 33961781]; TRHDE (IntAct/BioGRID) [PMID 28514442, 33961781]; TTYH1 (BioGRID) [PMID 33961781]; UGT1A10 (IntAct/BioGRID) [PMID 26186194, 28514442].